Organism: Homo sapiens
Source: Orphanet rare diseases and associated genes

Associated genes (2):
- COL17A1 (collagen type XVII alpha 1 chain): disease-causing germline mutation(s)
- ITGB4 (integrin subunit beta 4): disease-causing germline mutation(s)

Disease: Localized junctional epidermolysis bullosa
A form of junctional epidermolysis bullosa characterized by neonatal onset of localized blistering, and dystrophic or absent nails. Skin blistering is mainly confined to hands, feet, lower legs and face. Additional findings may include dental enamel hypoplasia and an increased incidence of caries.
Identifier: ORPHA:251393
Parent terms: is a Junctional epidermolysis bullosa; is a Rare disease with odontological manifestation
